ABplappaap
Caenorhabditis elegans, WormBase anatomy annotations

embryonic cell

Identifier: WBbt:0005927
Parent terms: is a embryonic cell

Genes expressed here (5):
- nhr-2 (Nuclear hormone receptor family member nhr-2): uncertain, WBPaper00002779
- egl-18 (Putative transcription factor egl-18): WBPaper00004833
- elt-6 (Transcription factor elt-6): WBPaper00004833
- hcp-3 (Histone H3-like centromeric protein hcp-3): uncertain, WBPaper00005281
- ten-1 (EGF-like domain-containing protein;Teneurin-1;Tox-GHH domain-containing protein): WBPaper00025239

Genes expressed here: WBPaper00040986 (9):
- ama-1 (DNA-directed RNA polymerase II subunit RPB1)
- C25D7.10 (TPT domain-containing protein)
- ceh-41 (Homeobox domain-containing protein)
- ceh-43 (Homeobox domain-containing protein;Homeobox protein ceh-43)
- myrf-2 (Myelin regulatory factor homolog 2, N-terminal)
- nhr-49 (NR LBD domain-containing protein;Nuclear hormone receptor family member nhr-49)
- rbm-26 (C3H1-type domain-containing protein;RRM domain-containing protein)
- sup-37 (C2H2-type domain-containing protein)
- zip-8 (bZIP transcription factor 8)
